Organism: Mus musculus (genes given as human orthologs)
Source: Harmonizome dataset Allen Brain Atlas Adult Mouse Brain Tissue Gene Expression Profiles
Set type: tissue
Association: gene-tissue associations by differential expression of gene across tissues
Measurement: gene expression by in situ hybridization

High expression (241):
IRF6, TAAR5, GMNC, ANG, TMPRSS12, POLE, FBXL17, POC1B, KNTC1, BTBD16, PPIE, GNRHR, CLDND2, SPIN4, NTN3, CLSTN3, OR2B11, ARHGAP19, RWDD3, NRIP2, MICOS10, IKZF4, LRRC24, TICAM1, LOC730159,
PNLIPRP1, THADA, KRT32, INVS, HCRTR2, TRIM8, USH2A, SETX, ADGRV1, UCN, SMCO1, GRIN2D, GPRASP1, RLN3, SHCBP1, CCDC78, PPP1R3A, IL1B, MROH6, HSD17B6, ANKRD44, SLC46A3, BATF3, TPH1, SLFNL1,
NCAPG2, PTPN11, LRRCC1, INSC, BCL7A, CREBZF, OR11H6, NEURL3, TMIGD1, LARP7, GJB3, B3GAT3, UGT2A2, TEKT4, AXDND1, CDC6, SHD, TNFSF13, OTOA, NPAS1, SMAP2, WIPF2, CHST3, MTMR2, RSF1,
C2CD4C, TH, GRINA, OR52B4, HEXIM2, KDM4C, TEKTL1, MEX3C, VAMP4, BUB1B, RAB11A, ESRRB, CAMSAP3, CFAP141, ZFYVE16, NSUN4, LTA4H, CD69, AMTN, FLYWCH1, IL4I1, H2AJ, AKAP8, DPY19L2, HEXD,
ARL9, TGFBR1, YDJC, FEZ2, ZBBX, TMED6, MYO1F, PPP1R3D, BBS4, GSTCD, PBK, CUL9, OR4C45, KLRB1, TRNT1, DNAJC27, MRPL4, ZNF773, FFAR3, SNAPIN, PARPBP, TTLL10, LTBP3, OR6F1, PARP16,
RFX7, DCAF11, BRI3BP, PREPL, GYS2, KCNK9, NDC1, STAU2, LIMK1, DGKQ, ALDH5A1, PLD5, BLOC1S5, SEMA4D, CHFR, HSPE1, HSF2BP, TESMIN, CLEC10A, ZSWIM5, NOL10, HPF1, ZNF879, FGF23, MIX23,
CCR8, MAST2, ANKRD65, NXPH1, POFUT1, RBM28, ODAD2, CGA, PRSS21, STX5, RECQL, PHKG2, ASL, ELAVL2, GALNTL5, NAP1L3, PHLPP2, CDC23, FOXJ1, TRIP13, SNRPN, ATAD3A, NME5, TBCD, SERTAD3,
TMEM61, CES5A, OSBPL9, ABCG8, RTP1, C4orf46, TTN, SDSL, CDC7, DDX4, NSUN6, SNAPC2, TRIP11, NBAS, GALNT6, CLNK, OR9Q1, DNAAF2, RHBDL2, OR2AG1, ARHGAP29, U2SURP, BPIFB3, MYO3A, OXNAD1,
VPS52, OR1J1, GK, ARRDC3, CIB2, TUBGCP3, PRR18, AGXT2, EPHA8, ATP5MC3, EIF4A2, VAMP2, TRPM1, ASPA, FAM120B, BIRC7, PIGL, PDE7A, EPHA2, DHX36, CDCA3, OPALIN, PCDH9, CFAP97, LRR1,
CSTF2, USP40, PPM1A, CD83, SPMAP1, MBOAT1, SLU7, PPTC7, CDHR4, TCERG1, ASCC1, AGO1, GRM8, ANKRD24, PLOD1, GCFC2

Low expression (275):
HAS1, TLR6, FBXO48, CNKSR2, NRXN1, ESR2, YIPF7, BCL9L, PPP1R14B, HP, HOXD4, MS4A1, ADRA2A, PARD3B, SNTA1, ZNF446, BCL2L10, POF1B, PARP14, FOXO1, ACER1, MTX1, FAIM, SPTLC3, DDN,
GBP4, MRC2, ANO9, OR5J2, FCMR, CCDC80, FOXR1, OR5I1, ZFYVE26, TSPAN31, C1orf56, XYLB, GATA6, OR13A1, IFI44L, STAG1, POLR2G, CLPSL2, HAO1, IGFBP1, DHX29, CPLX3, PCDHGA3, PDE6H, FGFBP3,
JMJD4, GCAT, PRSS22, B3GALT4, TBX4, C1orf162, LAMC2, CYB5D2, NAT2, ASB11, C8orf74, LHX6, RTL4, NEK6, MYL2, HPSE, SDCBP2, EIF1AD, UBQLN3, LYG1, SGCA, IL1A, CALML4, CTDSPL, DHX40,
GATA4, CDKN2AIP, REM2, MSTN, MYH4, TOMM40, SH3BGRL, HSPB2, MANBAL, SENP1, SSC4D, ROR2, FAAP24, CLEC12B, RLBP1, CLEC6A, PCDH8, NLRX1, GUCA1B, ZNF362, BCL2L11, HBP1, FCER1A, VASN, HTRA4,
TNFSF8, B4GALT2, ZNF583, COX7A1, SKAP1, MYOZ1, PRKAA2, CD28, LOC646862, KNG1, GPR34, ZNF770, IFNA4, SMO, SELENOK, CDH26, EDARADD, CYP3A7, MTPN, AQP7, TEX12, KRT39, HHAT, MYBPC3, GSTM4,
ADA, TMEM17, KCNV1, TMEM121B, SPAG16, GGT6, THBS2, GLP2R, IL24, TRPV2, ZDHHC18, SLC35G1, PRLHR, CELA2A, TIMD4, HABP2, PROCR, HOXC13, HOXC5, GNA13, TMEM181, IL10RA, IPMK, ZNF277, TLE4,
VNN1, RNF169, TTR, TRIB1, BET1L, LPAR4, NXN, TXLNB, MIOX, CBLN3, ANKAR, LCLAT1, SERPINB2, CA5B, PSPN, RBP1, ROCK1, WDR76, PRRG4, KIF11, XKR7, MAPK4, PSMB8, ZNF282, BRMS1,
MTMR1, RDM1, NIFK, LRRIQ3, EYA2, LOC100129520, VEGFC, MOGAT1, PRKD3, RASL11B, PFN4, OAS1, MLEC, MUC13, KPRP, CREB3L2, TMEM107, C19orf25, GLYCTK, DPP3, TDRD3, IL17RA, BTN1A1, B3GNT2, QRICH2,
STXBP2, TMT1B, PLA2G10, MS4A5, MMP23B, SULT1B1, MYORG, LCMT2, ACSS3, RASL12, CPA1, RHOH, TRPC6, ST6GALNAC6, TMEM88, PPFIA2, GIMAP6, STAT4, LIAT1, PDS5B, HMGCL, MAB21L4, CPLX4, FAM178B, CAV2,
OOSP2, ZSWIM3, TOR3A, HFM1, NEK5, CCL22, ORC5, YOD1, NUP37, RAB39A, TMCO4, SATB2, CISD3, METRNL, SEPTIN6, ITIH4, OR8I2, CHST6, ELOVL3, TCIM, C5orf63, GRXCR2, SP6, SPTY2D1, MYH3,
ABCA8, ZNF420, FOXC1, UBA7, TM4SF4, OTOP1, C11orf24, FMO5, LGR4, LUM, RBMX, DKK1, ASTE1, ADORA2A, IL25, SLC16A3, POU2F3, RFX4, RSPO2, SKA1, STX19, POU4F2, LIMA1, RNASE4, FRZB

Set: periventricular stratum of p1Lim
